# PMC10273062-JCMM-27-1708-s001.xlsx-Sheet 1-UCEC AND UCS NOT BRCA NOT CESC NR4A2

Organism: Homo sapiens
Source: Enrichr library Rummagene transcription factors
Set type: gene sets mined from supplementary tables of open-access papers
Resource: https://rummagene.com/

Genes (16):
NKAIN4 COL26A1 TMPRSS4 PRSS8 CRABP1 BARX1 LCN2 AQP5 CHRNA1 KANK4 NKD2 HOXB9 SIX1 NOTUM ZIC1 SST

Study: PMC10273062
